# short malleus manubrium

Organism: Mus musculus
Source: Mouse Genome Informatics, Mammalian Phenotype annotations of single-gene genotypes

reduced length of the handle of the malleus

Genes whose perturbation gives this phenotype (2):
- Kl (klotho): Kl<ecalc1>/Kl<ecalc1> PMID:25860694
- Prrx1 (paired related homeobox 1): Prrx1<tm1Tex>/Prrx1<tm1Tex> PMID:7758948

Identifier: MP:0008375
Synonyms: decreased malleus manubrium length; reduced malleus manubrium length; short handle of malleus; short malleal manubrium; short malleus handle; short manubrium mallei
Parent terms: is a small malleus manubrium
